Organism: Homo sapiens
Source: miEAA, miRTarBase mature

microRNAs (1):
- hsa-miR-98-5p

microRNA set: CALCB
